# regulation of muscle contraction (GO:0006937)

Organism: Caenorhabditis elegans
Source: WormEnrichr library GO Biological Process 2018
Set type: genes annotated to a Gene Ontology biological process

Genes (36):
mec-15 acr-12 mlc-2 egl-21 mup-2 unc-104 inpp-1 egl-3 exp-1 unc-38 sup-9 unc-50 egl-19 unc-17 cpd-2 npr-5 syx-3 unc-63 flp-18 sup-10 ric-7 aex-1 unc-29 npr-4 mlc-1
unc-26 npr-1 unc-31 acr-2 eat-6 unc-103 flp-1 sbt-1 unc-58 unc-93 ric-3
